Transcription factor: STAT4 (signal transducer and activator of transcription 4)
Species: Homo sapiens
Database: ChEA3 tissue library, innate immunity
Content: genes co-expressed with the factor in samples of this tissue

Co-expressed genes (300):
TNIP3 SLC25A28 MAMLD1 SLAMF7 SOD2 TNIP1 NECTIN2 TRAF3IP2 IL15RA ADA TRIP10 IL1RN NFKB2 BCL3 PML GPR132 SOCS3 SLAMF1 N4BP2L1 TNFAIP8 PHF11 EHD1 RELA SLCO3A1 PTGIR
CASP5 PFKFB3 IL15 ARID5A RNF19B TICAM1 CYRIA SMIM3 DNAJB6 IL7 ADORA2A NOD1 PANX1 FSD1L TMEM63B ACOX3 CDC42EP2 PTX3 ELOVL7 APOL2 PTPN1 ELK1 SHFL DYRK3 IL27
IL10 GBP2 ICAM1 PRPF3 SBNO2 RIPK1 PPP3CC ANKLE2 DHX58 CTNNBL1 TRAF1 ACOD1 SCN1B ELL OASL ABTB2 TDRD7 MB21D2 GCH1 TNFSF9 NOCT HS3ST3B1 MEFV ZNF277 GRAMD1A
ZNRF2 SOCS1 LITAF BCL2A1 SLC41A2 ITPKC WI2-1896O14.1 IFI44 FPGS ZC3H12A HERC6 HIVEP2 RBM17 BATF2 RTP4 CYP7B1 NAMPT ZHX2 LIMK2 RND1 SSTR2 TJP2 PTGES3P1 CCL4 DYNLT1
DNAAF1 STX5 CD274 WTAP RIGI PDGFRL B4GALT5 DRAM1 PTPN2 KLF9 OGFR PNRC1 LILRB2 TNFAIP2 PARP12 SQOR TNFAIP3 CD40 G0S2 FFAR3 TRIM25 TP53INP2 KMO GTF2B ADPRS
APOL1 HELZ2 HPN RHOU STAT5A RDH14 CFAP99 ABI1 RHCG DCP1A LACTB STRIP2 TMEM185B ZBTB42 NEURL3 C1orf21 ISG20 HLX WBP4 SERPINB1 RAPGEF2 ATP10A DDX60L PLGRKT ZNF200
RBM7 CGAS CR1L HDX MAD2L1BP RP11-234B24.6 TMEM217 NDST2 HAS1 GMEB2 ATXN7L1 IL2RA DTX2 GGN GJB2 ARFGAP3 CASP4 SLC2A6 NIPAL4 SNN TRADD MX2 IFIH1 ZNFX1 MCOLN2
CTD-3088G3.8 ZNRF1 RIPOR3 IL4R CCL5 NKX3-1 C2orf76 PLSCR1 SPSB1 STK17A ARL5B RBM22 FAM186B CMPK2 PTGS2 ETV7 MASTL NFKBIA RIN2 MMAA BLVRA HERC5 BLZF1 MAP3K8 LRRC32
CDCA4 GCKR CEBPD PRDM8 CD44 PGM5 PDSS1 PLAGL2 RBBP8 MICALL1 CNP ELL2 ETV3L VAV1 CHMP4B LSS COXFA4L3 HES4 TRIM26 LRRFIP2 MMP19 GFPT2 SAV1 ANGPTL4 SPHK1
BATF ADGRE1 SETP9 STK26 DUSP2 PLA2G4A GPAT4 TSPAN33 RP11-726G1.1 PIM3 OSR2 RP11-12A2.1 ARL8B SPATA31E1 NINJ1 SGPP2 PRR5 GBP1P1 TMEM106A RHBDF2 STOM GS1-114I9.3 TENT2 CMAHP NANS
PI4K2B CLCF1 CCDC71L ERO1B KRT8P31 SMS BIRC2 LAMB3 OXTR HAPLN3 ACOT9 N4BP1 IFI35 EZH2 TNIP2 CCDC9 RNF31 MOV10 PELI1 MSC FKRP CDK9 FLVCR2 RP11-574K11.31 UBE2E1
CCL3 PRXL2C ZC3HAV1 GNRH2 MAD2L2 CAPSL RSAD2 MFHAS1 NFKB1 EPOP UBE2Z NAPA AC010980.2 ADRB2 DCUN1D3 ZBTB17 BTG3 SDC4 BAG1 ADM RP11-465B22.3 CH17-472G23.4 MGAT2 GCNT4 SLCO4A1
